Organism: Sus scrofa
Source: Gene Ontology annotations
Aspect: molecular function
Evidence codes: IBA biological aspect of ancestor; IEA electronic annotation

Genes annotated directly (2):
- GTF2F1: enables, IBA
- CTDP1 (CTD phosphatase subunit 1): enables, IEA

GO term: TFIIF-class transcription factor complex binding
Binding to a general RNA polymerase II transcription factor belonging to the TFIIF complex, one of the factors involved in formation of the preinitiation complex (PIC) by RNA polymerase II.
Identifier: GO:0001096
Synonyms: TFIIF-class transcription factor binding
Parent terms: is a RNA polymerase II general transcription initiation factor binding
